gingivitis
Homo sapiens, Alliance of Genome Resources disease annotations

Inflammation of gum tissue (GINGIVA) without loss of connective tissue.

Identifier: DOID:3087
Synonyms: acute gingivitis; chronic gingivitis; Gingivitides
Parent terms: is a gingival disease
Evidence codes: IEP expression pattern

Associated genes (3):
- VEGFA (vascular endothelial growth factor A): marker, IEP PMID:18206400
- FMOD (fibromodulin): marker, IEP PMID:15196146
- IL6 (interleukin 6): marker, IEP PMID:19186972
